# TAF1 GM12892 hg19

Organism: Homo sapiens
Source: Enrichr library ENCODE TF ChIP-seq 2015
Set type: target genes near binding peaks of a transcription factor in ChIP experiments
Resource: http://genome.ucsc.edu/ENCODE/downloads.html

Genes (1618):
ELAC1, ILKAP, TRAPPC8, RBM8A, MIR3180-3, DNTTIP2, ZNF519, MIR1281, PSMD2, GLG1, KYAT1, NDUFB11, POLR2C, CD69, EIF4EBP2, PARP14, SEC62, PPTC7, ETAA1, NEAT1, SRSF9, MAPK1IP1L, ZNF182, STRIP1, CEP20,
GPATCH2L, SEC22B, LUZP1, RBM27, LOC100131564, CCDC43, QARS, SMIM14, RPL26L1, SEMA7A, PARG, AIP, B4GALT4, C8orf33, RBM12, APC, BCL2L11, IL2RG, DDX47, EP400, CCDC66, LSM1, SURF6, ISY1, PEBP1,
CD40, HMGCL, PIGG, IFI44, CCAR2, RPL18, SDR42E1, MRPS2, MCPH1, MED23, PRPF39, TEX9, TTC14, RPS13, PTEN, CD274, TRAFD1, NCF1B, CNOT1, STOML2, EIF5B, CHCHD7, THAP7, NPLOC4, DNM2,
CHCHD1, RPS6, TOP3B, ANKRD11, POLR1F, PTMA, GEMIN7, ZNF136, FTH1, KLLN, C15orf40, MRPL12, RERE, PPP1R3E, PSIP1, ZZZ3, KXD1, ZNF789, KIF11, TYW3, LOC391322, LDAH, SIRAL1, RB1CC1, EIF6,
SLC5A3, SEMA6A, THAP6, THAP5, RPL30, MAT2A, UBA2, MRPL46, SPIN3, PIGL, UIMC1, ACTA2, PGAM5, MRPL10, BTBD10, RPL36AL, AFG2B, GPCPD1, GPS2, NFAT5, RNASEH1, RMND5B, GMDS, TAMM41, CDC23,
CENPO, NUS1, RBM28, LRCH3, MIR4513, BRCA2, ABCB6, POP7, LOC93622, DYNC1LI2, CSPP1, RBM45, SPG7, UBL7, BRAP, MEPCE, BRMS1, YIPF3, NEURL2, SNHG11, SCFD1, PURA, LNPK, LOC728613, VCPKMT,
ZNF271P, VAC14, SPPL2B, ARL6IP1, SURF4, GOSR2, EPCIP-AS1, HLA-L, BCL2L13, TSPYL2, G3BP1, CHSY1, SDE2, PEX12, QRSL1, NOP56, UHRF1, TRAPPC6B, SLC35A5, SLC7A6OS, USP11, CHMP1B, TERF1, NFATC2IP, PTENP1,
RBM4B, RAP2B, AKIRIN1, IDNK, MNAT1, CCDC25, COQ4, LENG9, XPO4, TRIAP1, CCNYL1, AKAP9, THOC5, DNAJA3, HDAC1, FERRY3, IQGAP1, PAFAH1B2, ERAL1, P2RY8, NDOR1, CCDC71, EMC4, ATP2A2, YBEY,
NSMCE3, RTL10, RPS8, NSL1, TMEM128, ABHD3, ARHGEF2, TUT1, HEXA-AS1, MRPL58, ZNF397, ASPSCR1, FAM32A, POLG, CSNK1G3, TMEM35B, CCT8, DUS1L, SNRNP200, ZBED8L, UTP15, RPL24, PPCDC, TFAM, ABCB7,
ANKRD40, PDCD6, MRPS35, TAF8, MED18, MRPL33, RPL22, MRPL35, ATG5, RPL14, CEP55, HDIP1, PSMC1, POLR2G, HIC2, VPS33B, DNAJC24, ACTB, EP400P1, EIF5, IDE, METTL2B, ATP6V1G1, TMEM175, PPRC1,
HPD, MRPL30, MOGS, NAF1, IRF8, ZNF714, TMEM62, ATRIP, SOCS4, MCM4, FLYWCH2, ATXN2, H4C16, INTS1, LARP1B, WDR70, DNAJC9-AS1, CDC37L1, HMGB1, PGAP3, BLOC1S6, IER5L, POLR2D, ZBTB43, JMJD1C,
UBE2V2, RPS20, TSEN15, NUDCD3, ADSL, FAM43A, LRRC57, CDC42SE1, ATP9B, ARFIP1, COMMD3-BMI1, NAT10, PRKAB1, KIF15, POLR1C, DDB1, EMC2, SLC35B3, GPBP1L1, PSMD4, RUSF1, MPI, GCDH, ZNF264, GTSE1-DT,
USP38, SP140, ZNF786, BATF, COA4, POLDIP2, MRPS34, ACTL6A, ARPC1A, PRPF38B, ZNF91, CDCA4, SEL1L, COA1, LOC375190, LOC100131067, RWDD3, ADPRS, POLR2M, H2BC8, NFKBIA, FAM162A, NGDN, ZSWIM6, HSDL2,
CD2BP2, HSF2BP, DDX23, SPC24, HIF1AN, GADD45GIP1, ATP1A1, PSMD5, ZNF292, C1D, EEF1A1, GABPB2, SPIDR, RRP8, NDUFS7, ZNF107, TKFC, TAGLN2, CHD4, H1-10-AS1, SMIM26, MDM2, MAPKAP1, COMMD1, LYAR,
PGM2, OPA1, ARFGEF1, ATRX, RUNX3, ZNF317, CPEB4, TANC1, SBNO2, MIR3175, GAPDH, PSMB7, ZCWPW1, PTRH2, MIR611, FASTK, MCCC2, LOC100133315, UBE2D1, TPP2, TMPO, SPRYD4, GINS1, DNAJC27-AS1, MIA3,
LOC642826, POLR2E, GCN1, XIST, NUDT1, LOC100288069, CRLS1, BCAT2, THAP1, UQCC6, ZNF414, TMEM259, CDK12, ADPGK, NMT1, LOC652276, DYNLT2, DHX58, TNFRSF1B, TOP1, HARS2, FBXW2, SLC16A1, TOMM7, VPS51,
ARV1, PDLIM5, MIR3615, MTX3, NCAPH2, TEX10, ZSCAN12, ASL, SRGN, EXOC8, MAU2, PSPH, GOT2, CTDNEP1, ERCC8, CCDC174, CLCN7, COX8A, NDUFS4, H4C14, GPATCH4, CWF19L2, MRPL37, GPATCH3, MAP1LC3B,
IRF1, LRRC47, GDAP2, LOC100130691, ACOT8, NFX1, E2F7, LOC100507217, TNFSF9, IQCB1, SPCS3, COX10, CLTA, PLPBP, TPT1, EXOSC2, RPF1, NOTCH2NLA, TRAP1, LSM7, PPIH, SNHG1, TRADD, PPP2R5E, ALKBH1,
LRRC8A, TMEM126A, AEBP2, ATL2, LOC100268168, LEPROTL1, RABEP1, PLK4, MTF1, IRF4, TAF4, COPZ1, R3HCC1, FAM133B, TARDBP, BCLAF1, NKTR, SMNDC1, PDCD7, NOSIP, TBK1, NCBP2, MARCHF7, RTTN, ZNF85,
PDLIM7, COPS6, SNRPB2, IL10RA, NSUN5P1, XRCC5, TATDN1, HTT, ZNHIT6, EIF3CL, DBNL, EAF1, MBTPS2, IPO4, NDUFAF2, HGH1, NSUN5P2, EXOC5, GOSR1, GLOD4, ZNF846, BABAM1, TMSB10, ANKFY1, H1-4,
IAH1, FBXL17, TAB1, PRMT7, DNAJA1, TAF5L, POLR1E, ALG5, TOMM5, TSR3, RFC5, SYAP1, PSMD6, STAG3L3, UBA3, DHX35, PSMD11, CIP2A, KLF10, USP16, UTP11, KAT6B, TMEM230, WDR48, TRIM28,
TRAPPC12, ZNF324, LOC100507266, UTP4, WASHC4, USP4, TPCN1, LOC647979, SLBP, LBH, RPS6KB2, NDUFS3, TAF4B, BRK1, DUSP1, H3C10, RBM25, RFWD3, UBE2W, POMP, HELQ, ZNF784, NBPF11, HELLS, ATXN1L,
NDUFAF1, TMEM208, SIRT1, ASB6, LOC400657, MRPL20, RRN3, NUP107, SPTY2D1, VAMP1, FBXO42, PSMG3-AS1, ASH2L, WDR24, LAX1, METTL2A, TIFA, RTN3, ZNF252P, TMED9, KDM2A, DNAJC27, SNHG12, IL6ST, TIMM10B,
ALG1, TRAPPC6A, PMAIP1, POGLUT1, CIAO3, RTRAF, ZCCHC9, AP5S1, MKNK2, ZRSR2, RNF26, RCE1, RIOX1, PFAS, TMEM69, BIRC6, CDKN2AIP, DENND4A, GDI2, PCF11, GPAM, ZC3H7B, C9orf78, VASP, SMC5,
CCDC134, HEATR5A, SLC35H1, SREBF2, STARD4, RUVBL1, HSP90B1, COMMD3, LOC100129917, TUBGCP3, IRF7, DNPH1, RBM33, EIF3L, LTN1, SEC14L1, PSPC1, CDKAL1, METAP2, MRPS10, MIR1181, POLR2L, GRHPR, ZNF180, TMED8,
PHF21A, LOC728407, C17orf75, ZNF707, PUS7, MRPL51, DNAJC8, GBF1, HERPUD2, CCNT2, PCYT1A, PHB2, PSMD3, AARS1, SAAL1, TBC1D7, HNRNPM, ARFIP2, RPAIN, WASHC2A, SUPT5H, GINS4, TMEM101, POLR3G, SPCS2,
SYVN1, ATF4, IFI16, UPF1, PXT1, STX18, LOC100507299, SDHAF1, ZNF197, FASN, HNRNPAB, SSNA1, NKIRAS2, ERCC3, LARP4, PDCD2, RTN4IP1, LINC01547, UBIAD1, RPS2, EZH2, PGAM1, CSTF2T, MSANTD2, PPM1B,
SREK1IP1, RPL13A, MED10, MED26, ZNF419, ATP5MJ, FTL, MCU, STOML1, CDC6, PYROXD1, BORCS5, TRA2A, PSMA8, ATP5IF1, ZNF148, EDF1, RIF1, TSG101, H1-10, ZC3H15, SYF2, SLC25A16, SMU1, RPS23,
CDCA7, FBXO28, TAF13, SNURF, ZCCHC3, HMBOX1, PPP1R15B, APMAP, TRIT1, RCHY1, MIR3180-1, DNAJC25-GNG10, GRPEL1, ZFP36, ZNF425, TCTN1, SLC1A5, MAGOHB, ISOC1, BFAR, ZNF668, SLC25A4, ACTR2, FSAF1, RWDD4,
NME1-NME2, ZNF429, MED1, TEX30, HSD17B7, EIF2B1, BTF3, ZNF780A, PABPC1, DHX9, PPP1R12B, EIF4E2, KIF22, SLC30A6, DRAM2, PPDPF, CDC42SE2, FLJ33065, ELP4, NOP14, AARS2, PLEKHM3, ITPR1, RAB7A, TMEM39A,
SMAD3, FAM86B2, ANKHD1, ELAC2, SNX29, CHTF8, MRPL15, VPS25, ZNF689, DDI2, ETV5, RPRD1B, CAAP1, TUBGCP5, MRPS30, SLIRP, ABRAXAS2, REL, DCAF15, HMGXB3, KIAA1143, PHF14, RRP1B, TASP1, TRIB1,
DHX8, DDX24, NAA38, B4GALT7, FBXL18, SLC25A46, LOC100288842, NUDT16L1, CLSPN, POR, YWHAH, ARF1, HAPSTR1, POLR3A, PABPC4, ADAM22, KTI12, DNAJC3, DLST, NSUN5, SOX4, MOB3A, PDE3B, FEM1B, PRP4K,
PRIM2, PSMG3, COQ5, PUF60, PEX26, SAP30L-AS1, DPH5, PET117, RICTOR, INTS6L, KBTBD3, SNHG20, ZNF160, AGPS, MED21, YTHDC2, SLC5A6, IMP4, C12orf57, LRWD1, KPTN, RSAD1, PTPRCAP, SRP72, MRPL39,
NDUFA7, SCAF8, MIR3652, TMEM165, SERTAD1, EEA1, LOC100289495, THSD1P1, ORMDL1, MIOS, METTL16, COG8, MRPL21, SMAD4, EXOSC7, FOXO1, RELT, LDHB, WASHC2C, MORC3, ZNF346, RCC1, PIAS4, FBXO4, CEBPZ,
RAF1, RNF41, RAB21, TCIRG1, GTPBP4, NDUFS6, MTF2, WARS2, TXLNG, DDX19B, QTRT1, HERC1, CIITA, ZCCHC4, ANTKMT, TUBA1C, NSUN3, ZNF273, NDUFAF7, RPS17, NHERF1, RAB11FIP1, METTL25B, KPNA2, UQCRC1,
FBL, ACTR5, LOC100507240, OAZ1, CTSC, ATF7IP2, PPP5C, NOP58, MRPS7, COA5, INTS12, SMIM15, TOMM22, SLC25A33, LOC100505894, TWF1, DHX15, TLE3, GMPPA, RPL23AP53, IPO11, SDHC, CENPBD1P, CDPF1, ZNF627,
RFXANK, ADAR, RPS16, GGNBP2, TINF2, HIGD1A, TRPC4AP, DCAF6, LOC284648, ZNF286A, RPS7, BUD13, RPL10A, KLHL8, ANKRD13A, PLEKHA8P1, TUSC2, RABEPK, MTIF2, PRKDC, WDR3, TDG, SNU13, ADAT2, ZNF594,
NCOA3, POU2F1, TANGO2, RRAGA, JRK, AFF1, TCP1, TSEN2, AGO3, UQCC3, TANGO6, MBLAC2, MOCS3, ADCK5, PPP1R15A, CPSF6, NDUFAF6, SLAMF7, TUBA4A, TACO1, IGF2R, ISCA1, RPL28, ACADSB, ARPC3,
STAG3L2, DAPP1, SEC61G, ENY2, NOM1, AVL9, CALR, LOC100128164, ANKHD1-EIF4EBP3, TTC4, REPS1, ATE1, TOMM20, RNF10, MRPS16, CEP78, PLAGL2, PMPCA, OTUD7B, EXOSC6, MIR1538, XRRA1, EFCAB14, YLPM1, HMGA1,
EIF2B4, LLPH, SIKE1, NDUFA9, RNMT, VAV2, SF3B1, VWA8, SLC35A3, NUDC, HNRNPA1L2, PARK7, BTG2, RPAP2, NCOR1, SP100, DDTL, PEX3, MIR3180-2, GNAI2, LOC554206, UBE2A, MON2, TUBB4B, STK16,
LOC645513, XBP1, NDUFAF8, SEC11C, RPS3A, BUD23, CRLF3, RACK1, PAK4, GNPAT, RHNO1, RPS21, SAP30, TCF12, LUC7L3, VMP1, DIAPH3, LRRFIP2, PDCD5, TRIM25, USP15, SMAP2, MIR4519, PSME3, PPIF,
PRMT2IP, RHOB, FAM114A2, ATP5MK, AMACR, GOPC, DYNC2I2, SLC75A1, CCT4, MRPL19, CHCHD10, ZNF517, ZNF302, SNHG15, SFT2D2, CLCC1, ORC5, C19orf53, RARS1, NMD3, GLYR1, NUDT18, FANCA, HM13, KHDRBS1,
RPL13AP5, ARK2N, GXYLT1, YRDC, USP48, HPS4, FAM120B, SPOUT1, PMPCB, TBCE, SEC22A, NME1, CORO1C, TAF2, RSBN1L, EIF2S3, ZNHIT3, TMEM223, PSMB6, ECD, SECISBP2, XPO1, TSNAX-DISC1, GNGT2, RPL21P28,
WDR55, RNF4, HEMK1, ENDOD1, PTS, PANK4, PNRC2, COA6, ZNF335, LOC100630918, SOCS1, IKZF3, ZNF878, HUWE1, ACBD3, NFKB2, FAAP100, PGD, EIF3D, STMP1, PRPF3, SUV39H1, EIF3G, YKT6, TNPO1,
BRWD1, PI4KAP2, SPECC1L, ZNF23, ATR, RIPK2, COPS4, PSMG4, ZMAT2, H2AX, CCDC7, CDKN3, UQCRQ, CRBN, MIR4453HG, LSM10, TIMM8B, H2BC10, ZNF227, USE1, XTBD1, TERF2IP, BECN1, UTP18, RBL1,
RANBP6, UMPS, ZNF3, LOC100287015, TMEM260, C16orf95, SMG5, EHD4, ADARB2, GLDC, RBSN, MRPL9, XPR1, FBXO5, HINT1, MRPL44, NLE1, PSMC6, MTR, SLC38A10, DDX51, FSCN1, GET3, XPC, ZBTB49,
EXOC7, LOC100505681, MYLIP, PSMB4, ZNF619, SLC25A36, LOC100505826, ASAH2B, ZCCHC10, CLNS1A, MAPK6, MIR564, EZR, UBE2G2, NDUFS5, SGPL1, SSBP1, DNAJC25, NAPSB, JPX, NDUFB6, SYNRG, STXBP3, RLF, EIF3A,
STRIP2, IPO7, TMX4, LIN7C, ACOX3, PI4K2A, CWC25, DDRGK1, ACIN1, GGCX, CERS5, ACSF3, RBM39, H3-3B, ZFPL1, ANO6, CDK5RAP1, ACAD10, RBM34, OGT, ZNF773, NCBP3, RBM10, PRDX4, TBCB,
ZNF440, TMSB4X, SF3B2, SNRPA1, RPL37A, CNBP, RCOR1, WSB1, RFT1, CXCR4, MAEA, PEX39, PFN1, USP24, MRM2, VMA12, MAX, SLC30A9, UBE2Z, PRPF4, MAP3K8, KCNQ1OT1, CCS, BRPF1, ANKRD13C,
TFIP11, IFI30, INPP5D, PTBP1, FAF1, LOC401397, TPK1, TMEM14B, LRRC58, SMCR8, UTP23, RAB18, GABPA, HNRNPA0, TSLIG3B, MRPL22, STK17A, S100PBP, ZNF512, SMIM8, RSRC2, SLC50A1, MPLKIP, TMEM243, UNC45A,
ZNF770, VTI1A, SAMM50, STYXL1, MIR3928, ADH5, MAP3K4, BNIP1, COP1, NEMF, ALKBH4, C11orf71, LOC100506866, NOL10, GTSF1, CCNK, USP21, FSIP1, ERLIN2, DELE1, KLF12, DCTN6, RABGGTB, TMEM203, LOC257396,
HAUS2, EIF3E, PLD6, TXNRD2, TIMM22, SAR1B, EMG1, SND1, EIPR1, STXBP2, ERCC1, BBS10, PHAX, HSP90AB1, MEGF8, KAT6A, RPL35, ZDHHC7, ITGB7, TTF2, AP5M1, CPNE1, UBB, EBLN3P, HPDL,
RPTOR, RPL3, ZFP36L2, NXF1, FAM86HP, RNASEH1-DT, CNTLN, ZDHHC4, UHRF2, IDH3B, SLC1A4, APOLD1, RELL1, NECAP2, TPRKB, SENP5, ARFGAP1, RABGAP1L, E2F4, ZNF26, MTERF4, TIMM23, MYO1G, COMMD6, TMEM161B,
CAMLG, LOC100507246, CIAO2B, SNHG5, BDNF-AS, MANBAL, TMEM94, CKAP2, OIP5-AS1, TEFM, CMTR1, PSD4, AURKB, GRPEL2, SNHG6, RSL1D1, MAP2K2, THOC1, CES2, MTDH, EIF3M, AGL, FBXO22, VPS29, BLOC1S2,
VPS33A, GART, METTL18, RGS2, MPV17, RBBP6, KARS1, ARPC2, TMEM18, CCDC88A, TPGS1, PDIA3, MIR155HG, WDR43, ELOVL1, RGS1, GSTK1, SLC33A1, E2F3, ATXN7L3B, UFL1, ATG4D, MVD, RNF115, FARSA,
PNRC1, EMC1, LOC100507250, ACSL3, DDIT4, AKAP10, ZNF333, DCAF10, AHR, QRICH1, H3C1, KLHL20, DCUN1D5, UBL5, MRPS14, ERICH6, RBM14, GADD45B, EXOSC4, ZNF621, CYC1, HMGCR, CBX4, GATAD1, ADPRM,
PTDSS1, LINC00265, PSMC3IP, UBXN1, FARP2, DDX19A, BTBD7, APTX, SCO1, TMEM42, FAM76A, LARS2, ZNF254, UEVLD, GOLGA4, SNHG3, ARFGEF2, INTS5, MECR, MIR2110, PPP1R7, SLFN5, KPNB1, DNAJB9, U2SURP,
CLEC17A, RPP30, CCND2, STAT1, CEP350, MED28, IFIT5, MAN1A1, NOP53, CTNNB1, HNRNPH1, KLHL11, PWWP2A, MRTO4, MRPS31, NCSTN, RPUSD4, NOMO2, STAT6, SEPTIN7P2, PEX6, DPP9, RPL21, SLCO4A1, ATP2C1,
LYPLAL1, LOC645431, CITED2, CALM1, ZSCAN9, THUMPD3, SNHG7, TRIM38, RRP15, SMG8, H3C11, STAG3L1, ARID5A, KDM6A, DUSP12, MIR4522, UBR3, ZKSCAN1, SAT1, ETFA, MYSM1, PNP, SRSF3, USP10, WDR27,
TSNAX, HLA-DRB5, NDUFA12, HSPH1, GNAI3, FAM227B, VEZT, SRP19, RBM14-RBM4, KHDC4, ERI2, KLHDC4, MRTFA, TRAF4, ZNF700, IGHMBP2, GOLPH3, SRRT, LOC100506804, METTL25, KBTBD4, ANAPC2, POMZP3, INTS14, GLRX3,
LOC100506012, ZNF562, TANK, ABTB2, TJAP1, RPS14, COMMD2, TMEM131, STK11, DRG2, ZKSCAN8, NDUFA1, TIMMDC1, TAF1D, PDCD10, DDIT3, MRPS27, TESK2, RPF2, TBC1D19, FEM1A, SEPTIN11, ZSWIM7, UBAP2, DUS4L,
TRIM4, EHD1, BOLA3, HPS5, RGPD5, PMS2, FYRD1, CHUK, ATG101, RAD23A, METTL6, CCDC121, SKP2, PDSS2, NUP35, ARL5A, RPS9, CFAP410, PSMA4, TIGAR, USO1, SFPQ, MIR320A, GATC, HARS1,
SPTAN1, SPAG7, EIF3H, ATP5MC3, SNRNP48, FGFR1OP2, CSKMT, RPAP1, XPO6, COPS3, NDUFB9, NOMO1, ISY1-RAB43, DNAJC9, LEMD2, TUBB6, RUVBL2, NOP2, TAF12, TIMM17A, SNHG29, CSE1L, DRG1, MAP1S, TFRC,
SUFU, RPLP2, RAD50, DCP1A, SKIC8, SPTLC1, MTERF1, GNPTG, MORF4L1, ZNF326, RHOV, POLG2, TWF2, SNX17, SNX13, RABL6, NSMCE1, CWF19L1, ENTR1, ZSWIM1, AAGAB, GNB1L, EIF4A3, KLHL12, ZNF461,
ACAD9, UBAP1, PPP1CC, MAN1B1, USP39, LYN, GPHRB, RNF169, TM2D3, LOC728066, LSM3, PCNP, SCIMP, MRPS17, MRFAP1, HSF1, NCDN, CENPK
